Gene list: bile acid biosynthetic process
Species: Homo sapiens
Database: Harmonizome dataset GO Biological Process Annotations 2015
Description: The chemical reactions and pathways resulting in the formation of bile acids, any of a group of steroid carboxylic acids occurring in bile. (Gene Ontology, GO_0006699)
Link: http://amigo.geneontology.org/amigo/term/GO:0006699
Set type: biological process

Genes (21):
ABCB11, SCP2, HSD17B4, CYP46A1, AMACR, PEX2, ACOX2, CYP39A1, BAAT, AKR1D1, SLC27A2, AKR1C4, HSD3B7, SLC27A5, ACOT8, CYP8B1, CYP7A1, CYP27A1, CYP7B1, CH25H, STAR
